alpha-(1,2)-fucosyltransferase activity (GO:0031127)
Homo sapiens, miEAA, GO Annotations indirect mature

microRNAs (89):
- hsa-miR-122b-3p
- hsa-miR-6735-3p
- hsa-miR-3689a-3p
- hsa-miR-654-5p
- hsa-miR-3190-5p
- hsa-miR-4769-5p
- hsa-miR-450a-1-3p
- hsa-miR-1288-5p
- hsa-miR-661
- hsa-miR-4725-5p
- hsa-miR-4793-3p
- hsa-miR-15b-5p
- hsa-miR-3187-5p
- hsa-miR-640
- hsa-miR-3176
- hsa-miR-541-3p
- hsa-miR-6808-5p
- hsa-miR-7703
- hsa-miR-4648
- hsa-miR-132-3p
- hsa-miR-887-5p
- hsa-miR-4649-3p
- hsa-miR-4252
- hsa-miR-21-3p
- hsa-miR-4478
- hsa-miR-3922-3p
- hsa-miR-10a-5p
- hsa-miR-8079
- hsa-miR-196a-3p
- hsa-miR-6860
- hsa-miR-6888-5p
- hsa-miR-6721-5p
- hsa-miR-5087
- hsa-miR-3122
- hsa-miR-4757-5p
- hsa-miR-339-5p
- hsa-miR-1273h-5p
- hsa-miR-7977
- hsa-miR-6089
- hsa-miR-6779-5p
- hsa-miR-4722-5p
- hsa-miR-5699-3p
- hsa-miR-1292-3p
- hsa-miR-6720-5p
- hsa-miR-5692a
- hsa-miR-5693
- hsa-miR-30b-3p
- hsa-miR-6788-5p
- hsa-miR-6744-3p
- hsa-miR-4421
- hsa-miR-612
- hsa-miR-6771-5p
- hsa-miR-30c-2-3p
- hsa-miR-3620-3p
- hsa-miR-500a-5p
- hsa-miR-4683
- hsa-miR-1245a
- hsa-miR-6746-5p
- hsa-miR-6780a-5p
- hsa-miR-766-3p
- hsa-miR-3929
- hsa-miR-6849-3p
- hsa-miR-1827
- hsa-miR-5189-5p
- hsa-miR-30c-1-3p
- hsa-miR-383-3p
- hsa-miR-1285-3p
- hsa-miR-665
- hsa-miR-6878-3p
- hsa-miR-6893-5p
- hsa-miR-4768-3p
- hsa-miR-3689b-3p
- hsa-miR-587
- hsa-miR-514a-5p
- hsa-miR-7160-5p
- hsa-miR-504-5p
- hsa-miR-3913-5p
- hsa-miR-3689c
- hsa-miR-122-3p
- hsa-miR-6513-5p
- hsa-miR-4654
- hsa-miR-6512-3p
- hsa-miR-8069
- hsa-miR-940
- hsa-miR-8068
- hsa-miR-939-3p
- hsa-miR-6134
- hsa-miR-508-5p
- hsa-miR-10b-5p
